Organism: Canis lupus familiaris
Source: Gene Ontology annotations
Aspect: biological process
Evidence codes: IBA biological aspect of ancestor; IEA electronic annotation

Genes annotated directly (1):
- IFT56 (intraflagellar transport 56): involved in, IBA; IEA

Genes annotated directly: involved in, IEA (4):
- CILK1 (ciliogenesis associated kinase 1)
- IFT140 (intraflagellar transport 140)
- WDR19 (WD repeat domain 19)
- WDR35 (WD repeat domain 35)

GO term: intraciliary anterograde transport
The directed movement of large protein complexes along microtubules from the cell body toward the tip of a cilium (also called flagellum), mediated by motor proteins.
Identifier: GO:0035720
Synonyms: intraflagellar anterograde transport
Parent terms: is a intraciliary transport
